GeneRIF Biological Term Annotations
Organism: Homo sapiens
Source: Harmonizome
Statements describing functions of genes distilled from biomedical publications

## il13il4r
Genes: IL13, IL4R

## hcgbeta5
Genes: CGB5, ETS2

## ns1abp
Genes: IVNS1ABP, MIR548AN

## ifndriven
Genes: IL6, TBX21

## txniptrx1
Genes: TXN, TXNIP

## fiveaminoacid
Genes: OXTR, TLR8

## nsrebps
Genes: INSIG1, NUP62, SREBF1, SREBF2

## gli1mediated
Genes: CYLD, GLI1, KRT17, SPP1

## spositive
Genes: APP, PSEN1

## ceaspecific
Genes: CEACAM5, IL18

## immunoreceptors
Genes: CTLA4, FCAR, IGAD1, PDCD1

## arf1phospholipase
Genes: ARF1, PLD1, TERF2IP

## myct1tv
Genes: MYC, MYCT1

## atg16l1binding
Genes: ATG16L1, MAP1LC3A

## cyp4502d64
Genes: CYP1A1, CYP2D6, GSTT1

## mengingocele
Genes: IGF1, TGFB1

## sirpalphacd172a
Genes: FHOD1, SIRPA

## cbv
Genes: GAD2, ICAM1, VCAM1

## cwr22
Genes: HDAC1, SRC

## hainan
Genes: AGT, FGB, G6PD, GRK5

## flt3npm1
Genes: KIT, WT1

## gonadotrophic
Genes: FSHR, INHBB

## oct4mediated
Genes: EWSR1, POU5F1

## rhcg
Genes: RHAG, RHBG, RHCG

## suppressant
Genes: CCK, TAS2R14, UBIAD1

## tripletracer
Genes: GCG, INS

## stn1
Genes: CTC1, STN1, TEN1, TERT

## d594g
Genes: BRAF, RAF1

## gtot
Genes: COL1A2, FTL, IRF6, SCN5A

## cnrasgef
Genes: ADRB1, NEDD4, RAPGEF2

